# BIOCARTA_MAL_PATHWAY

Organism: Rattus norvegicus
Source: MSigDB C2, Enrichment Map gene sets
Note: members projected from human orthologs

Genes (17):
Rhoa, Mal, Map2k2, Rac1, Hras, Diaph1, Map3k1, Mapk1, Map4k2, Hnf1a, Mapk3, Raf1, Mapk8, Map2k1, Acta1, Limk1, Srf
